Mouse 235 L3 RSP-ACA
Mus musculus, Enrichr library Allen Brain Atlas 10x scRNA 2021

Set type: marker genes of a cell type
Resource: https://portal.brain-map.org/

Up-regulated or higher (51):
- Atp5mk (ATP synthase membrane subunit k)
- B3glct (beta-3-glucosyltransferase)
- Brd9 (bromodomain containing 9)
- Cbln1os (cerebellin 1 precursor protein opposite strand)
- Ccdc136 (coiled-coil domain containing 136)
- Cnpy2 (canopy FGF signaling regulator 2)
- Cuta (cutA divalent cation tolerance homolog)
- Cyp4x1 (cytochrome P450, family 4, subfamily x, polypeptide 1)
- Dctn3 (dynactin 3)
- Eef1akmt1 (EEF1A alpha lysine methyltransferase 1)
- Fabp3 (fatty acid binding protein 3, muscle and heart)
- Fam229b (family with sequence similarity 229, member B)
- Fkbp3 (FK506 binding protein 3)
- Fndc4 (fibronectin type III domain containing 4)
- Gemin7 (gem nuclear organelle associated protein 7)
- Gm2464 (predicted gene 2464)
- Gm8186 (predicted gene 8186)
- Hcfc1r1 (host cell factor C1 regulator 1 (XPO1-dependent))
- Kat14 (lysine acetyltransferase 14)
- Lsm7 (LSM7 homolog, U6 small nuclear RNA and mRNA degradation associated)
- Lysmd2 (LysM, putative peptidoglycan-binding, domain containing 2)
- Mat2b (methionine adenosyltransferase 2 non-catalytic beta subunit methionine)
- Med8 (mediator complex subunit 8)
- Mmel1 (membrane metalloendopeptidase like 1)
- Mrpl14 (mitochondrial ribosomal protein L14)
- Mrpl20 (mitochondrial ribosomal protein L20)
- Mrps21 (mitochondrial ribosomal protein S21)
- Ndufa11 (NADH:ubiquinone oxidoreductase subunit A11)
- Ndufaf8 (NADH:ubiquinone oxidoreductase complex assembly factor 8)
- Nrep (neuronal regeneration related protein)
- Nudt18 (nudix hydrolase 18)
- Or51b4 (olfactory receptor family 51 subfamily B member 4)
- Polr2f (polymerase (RNA) II (DNA directed) polypeptide F)
- Polr2i (polymerase (RNA) II (DNA directed) polypeptide I)
- Polr2j (polymerase (RNA) II (DNA directed) polypeptide J)
- Prcp (prolylcarboxypeptidase (angiotensinase C))
- Prph (peripherin)
- Prxl2b (peroxiredoxin like 2B)
- Psenen (presenilin enhancer gamma secretase subunit)
- Serf1 (small EDRK-rich factor 1)
- Slc60a1 (solute carrier family 60 member 1)
- Smarce1 (SWI/SNF related BAF chromatin remodeling complex subunit E1)
- Snapc5 (small nuclear RNA activating complex, polypeptide 5)
- Sod1 (superoxide dismutase 1, soluble)
- Tbc1d30 (TBC1 domain family, member 30)
- Tmem237 (transmembrane protein 237)
- Tspan17 (tetraspanin 17)
- Uqcc3 (ubiquinol-cytochrome c reductase complex assembly factor 3)
- Uqcrb (ubiquinol-cytochrome c reductase binding protein)
- Usp2 (ubiquitin specific peptidase 2)
- Zfp40 (zinc finger protein 40)

Down-regulated or lower (14):
- Gria1 (glutamate receptor, ionotropic, AMPA1 (alpha 1))
- Dcc (DCC netrin 1 receptor)
- Cplx2 (complexin 2)
- GM26848
- Ablim1 (actin-binding LIM protein 1)
- Peg3 (paternally expressed 3)
- Ncs1 (neuronal calcium sensor 1)
- Rere (arginine glutamic acid dipeptide (RE) repeats)
- Zeb2 (zinc finger E-box binding homeobox 2)
- Grip1 (glutamate receptor interacting protein 1)
- Enox1 (ecto-NOX disulfide-thiol exchanger 1)
- Bend6 (BEN domain containing 6)
- Ripor2 (RHO family interacting cell polarization regulator 2)
- Gng2 (guanine nucleotide binding protein (G protein), gamma 2)
